# central nervous system vasculogenesis

Organism: Homo sapiens
Source: Gene Ontology annotations
Aspect: biological process
Evidence codes: IMP mutant phenotype; ISS sequence or structural similarity

The differentiation of endothelial cells from progenitor cells during blood vessel development, and the de novo formation of blood vessels and tubes in the central nervous system. The capillary endothelial cells in the brain are specialized to form the blood-brain barrier.

Genes annotated directly (3):
- ENG (endoglin): involved in, IMP PMID:7894484
- RTN4 (reticulon 4): involved in, ISS
- WNT7B (Wnt family member 7B): involved in, ISS

Identifier: GO:0022009
Parent terms: is a vasculogenesis
